GO term: lytic vacuole
Species: Homo sapiens
Database: Gene Ontology annotations
Description: A vacuole that is maintained at an acidic pH and which contains degradative enzymes, including a wide variety of acid hydrolases.
Identifier: GO:0000323
Parent terms: is a vacuole
Child terms with annotated genes: lysosome (816); lytic vacuole membrane (479)
Aspect: cellular component
Further genes annotated only to more specific terms: 815
Evidence codes: IBA biological aspect of ancestor

Genes annotated directly (1):
- UVRAG (UV radiation resistance associated): is active in, IBA
